# holoprosencephaly 5

Organism: Caenorhabditis elegans
Source: Alliance of Genome Resources disease annotations
Evidence codes: IEA electronic annotation

A holoprosencephaly that has material basis in heterozygous mutation in the ZIC2 gene on chromosome 13q32.

Associated genes (1):
- ref-2 (Zinc finger transcription factor ref-2): implicated via orthology, IEA based on ZIC2 (Hsa), Zic2 (Mmu)

Identifier: DOID:0110878
Synonyms: HPE5; ZIC2-RELATED CONDITION
Parent terms: is a autosomal dominant disease; is a holoprosencephaly
